Organism: Mus musculus
Source: miEAA, GO Annotations indirect mature

microRNAs (20):
mmu-let-7b-5p, mmu-miR-106a-5p, mmu-miR-122-5p, mmu-miR-124-3p, mmu-miR-132-3p, mmu-miR-15a-5p, mmu-miR-17-5p, mmu-miR-20a-5p, mmu-miR-26a-5p, mmu-miR-27a-3p, mmu-miR-29b-1-5p, mmu-miR-301b-3p, mmu-miR-30e-5p, mmu-miR-324-3p, mmu-miR-340-5p, mmu-miR-34b-5p, mmu-miR-362-5p, mmu-miR-370-3p, mmu-miR-503-5p, mmu-miR-93-5p

microRNA set: mitral valve morphogenesis (GO:0003183)
